Organism: Homo sapiens
Source: Probes & Drugs

Targets (19):
- HTR7 (5-hydroxytryptamine receptor 7): biochemical pActivity 6.08
- SIGMAR1 (sigma receptor chaperone 1): biochemical pActivity 6.65
- ADRA2B (adrenoceptor alpha 2B): biochemical pActivity 6.06
- OPRK1 (opioid receptor kappa 1): biochemical pActivity 5.48
- HTR1A (5-hydroxytryptamine receptor 1A): biochemical pActivity 5.56
- HRH2 (histamine receptor H2): biochemical pActivity 5.42
- HTR1D (5-hydroxytryptamine receptor 1D): biochemical pActivity 6.63
- SLC6A2 (solute carrier family 6 member 2): biochemical pActivity 5.62
- PSEN1 (presenilin 1): cellular pActivity 5.8
- DRD3 (dopamine receptor D3): biochemical pActivity 6.15
- HTR2B (5-hydroxytryptamine receptor 2B): biochemical pActivity 7.68
- ADRA2C (adrenoceptor alpha 2C): biochemical pActivity 6.18
- HTR2C (5-hydroxytryptamine receptor 2C): biochemical pActivity 6.29
- ADRA2A (adrenoceptor alpha 2A): biochemical pActivity 6.62
- HTR1B (5-hydroxytryptamine receptor 1B): biochemical pActivity 6.02
- TMEM97 (transmembrane protein 97): biochemical pActivity 6.02
- HTR2A (5-hydroxytryptamine receptor 2A): biochemical pActivity 6.32
- DRD2 (dopamine receptor D2): biochemical pActivity 5.91
- SLC6A3 (solute carrier family 6 member 3): biochemical pActivity 5.0

Compound: GSI-NC
